Highly expressed in Keratinocyte neonatal
Mus musculus, miEAA, Cellular miRNAome Highly expressed mature

microRNAs (11):
mmu-miR-222-3p, mmu-miR-205-5p, mmu-miR-92a-3p, mmu-let-7f-5p, mmu-let-7c-5p, mmu-miR-26a-5p, mmu-miR-100-5p, mmu-miR-27a-3p, mmu-miR-22-3p, mmu-miR-182-5p, mmu-miR-21a-5p
